melanoma cell line
Homo sapiens, Harmonizome dataset TISSUES Curated Tissue Protein Expression Evidence Scores

Set type: tissue
Association: protein-tissue associations by integrating evidence from manual literature curation
Measurement: association by literature curation

Genes (343):
A4GALT, ABCB5, ABCF1, ABHD10, ADAMTS1, AGGF1, AGPAT3, AHCY, AHNAK2, AMBRA1, ANKRD26, ANXA11, ANXA2, ANXA5, ANXA6, ARHGAP18, ARL4A, ASCC3, ATAD1, ATP1A1, ATP1B3, ATP6V0A1, ATP6V1B2, ATP6V1C1, ATP6V1G1,
ATP6V1G2, ATRIP, B4GALT7, BAGE2, BATF, BAZ2B, BBS5, BIRC7, BSG, C19orf12, CALU, CANX, CAPG, CBR4, CCNL2, CCT4, CDCA2, CDCA7L, CENPM, CEP41, CIP2A, CIPC, CLPTM1, CLTC, CNP,
COA4, COG1, COQ2, CORO1C, CPEB1, CRISPLD1, CRISPLD2, CRLS1, CSGALNACT1, CSPG4, CTAG1A, CTAG1B, CTAG2, CTBP2, CTSB, CTSD, CWF19L1, DCD, DCT, DHFR2, DHTKD1, DHX33, DNAAF5, DNAJC5, DPP9,
DYM, ECH1, ECHDC1, EFEMP2, EHBP1L1, EIF2AK4, ENPP2, EPHA3, EPS15, ERP29, ESCO1, ESYT2, EXD2, EXOC4, EZR, FAAP100, FADS1, FAM89B, FANCD2, FAP, FASN, FASTKD2, FBLN5, FEM1A, FHOD3,
FLOT1, FNDC3B, FOXJ2, FTSJ3, FXYD3, GAGE1, GALR1, GANAB, GBA2, GDAP1, GFOD2, GGH, GIT1, GNA13, GNB1, GNB2, GNB4, GNG12, GPATCH1, GPNMB, GPR137C, GPR143, GPR153, HAUS4, HHAT,
HIF1AN, HJURP, HLA-C, HMCN1, HNRNPUL2, HSP90AA1, HSP90AB1, HSP90B1, HSPA5, HSPA8, HSPB8, HUWE1, IFIH1, IL24, IL9R, ILF3, INF2, ITGA7, ITGB1, JADE2, KANSL2, KIF15, LAMTOR5, LARP6, LDB3,
LGALS1, LNX2, LONP2, LRIF1, LRRC40, LRRC8E, LRRFIP1, LYSET, MAGEC2, MAN2A2, MAP3K3, MCAM, MCFD2, MED8, MELTF, METTL4, MGAT4B, MICALL1, MKLN1, MKRN2, MLANA, MMP14, MMP2, MOCOS, MPRIP,
MRPL11, MRPL21, MRPL28, MRPS35, MRTFA, MTMR12, MTMR14, MUL1, MUM1, MVP, MYH11, NAIF1, NAP1L1, NCOA4, NCSTN, NFE2L2, NOMO1, NPLOC4, NRTN, NUDT13, OR2C3, P4HB, PAPOLG, PARP8, PARP9,
PDCD6IP, PDIA3, PDIA4, PDIA6, PDSS2, PGS1, PIGQ, PIP4P2, PLA1A, PLAT, PLEKHA4, PLEKHF2, PMEL, PNN, PNPT1, PODXL2, PPIB, PPP4R3A, PPP6R3, PRDX1, PRELID2, PREX1, PYROXD1, QSOX2, RAB14,
RAB1B, RAB27A, RAB2A, RAB35, RAB38, RAB5A, RAB5B, RAB5C, RAB7A, RAB8B, RAC1, RAI1, RALGAPB, RAMAC, RAN, RAVER2, RBM12, RBM15, RC3H2, RCC2, RETREG1, RFX7, RGS5, RIOX2, RNF20,
RNF213, RPL23A, RPN1, RPRD1B, SAMTOR, SCAF4, SCIN, SDCBP, SEC22B, SENP2, SENP3, SERPINF1, SH3BP1, SHPK, SINHCAF, SKIC3, SLC16A1, SLC1A4, SLC1A5, SLC24A5, SLC2A1, SLC33A1, SLC3A2, SLC43A3, SLC45A2,
SLTM, SMARCAD1, SMYD3, SNAPIN, SND1, SPANXC, SPECC1L, SPG11, SPIDR, SPSB1, ST7, ST8SIA1, STK40, STOM, STOX2, SUPT6H, SYNGR1, SYPL1, TACO1, TAPBP, TFRC, THAP4, TM9SF1, TMED1, TMED10,
TMEM33, TMEM64, TMTC2, TNC, TNRC6C, TPP1, TRIM4, TRPV2, TSC22D3, TYR, TYRP1, UAP1L1, UBE2O, UBE2Q2, UGCG, USP10, USP48, USPL1, VCPIP1, VKORC1L1, VPS18, VPS37A, WASL, WDR33, WDR48,
WDR81, WWC2, YTHDF1, YWHAB, YWHAE, YWHAZ, ZBTB2, ZCCHC9, ZFP90, ZFYVE1, ZMYM6, ZNF280A, ZNF48, ZNF526, ZNF598, ZNF689, ZNF786, ZRANB1
